CMP-N-acetylneuraminate transmembrane transporter activity
Homo sapiens, Gene Ontology annotations

Enables the transfer of a CMP-N-acetylneuraminate from one side of a membrane to the other.

Identifier: GO:0005456
Parent terms: is a pyrimidine nucleotide-sugar transmembrane transporter activity
Aspect: molecular function
Evidence codes: IBA biological aspect of ancestor; IEA electronic annotation; ISS sequence or structural similarity; TAS traceable author statement

Genes annotated directly (1):
- SLC35A1 (solute carrier family 35 member A1): enables, TAS PMID:9644260; TAS; ISS; IBA; 1 more
